Organism: Homo sapiens
Source: Enrichr library PFOCR Pathways 2023
Set type: genes read from a pathway figure of a published paper
Resource: https://pfocr.wikipathways.org/

Genes (9):
C6 C7 FADD GSDMD GSDME MLKL RIPK1 RIPK3 TRADD

Gene set: PMC7260445 F2
Study: PMC7260445
